Organism: Homo sapiens
Source: DisGeNET, all sources
Class: Disease or Syndrome

Score 0.3 or more (3):
- GJB2 (gap junction protein beta 2)
- SUPV3L1 (Suv3 like RNA helicase)
- PNPLA1 (patatin like domain 1, omega-hydroxyceramide transacylase)

Score below 0.1, mostly text-mined (4):
XPC ATR POLH XPA

Disease: Xeroderma
UMLS: C0043345
